Category: ECM Glycoproteins
Species: Homo sapiens
Database: Matrisome Project master list (Naba et al. 2012, PMID:22159717)
Parent terms: is a Core matrisome

Members (195):
ABI3BP, ADIPOQ, AEBP1, AGRN, AMBN, AMELX, AMELY, ANOS1, BGLAP, BMPER, BSPH1, CCN1, CCN2, CCN3, CCN4, CCN5, CCN6, CDCP2, CILP, CILP2, COCH, COLQ, COMP, CRELD1, CRELD2,
CRIM1, CRISPLD1, CRISPLD2, CTHRC1, DMBT1, DMP1, DPT, DSPP, ECM1, ECM2, EDIL3, EFEMP1, EFEMP2, EGFLAM, ELN, ELSPBP1, EMID1, EMILIN1, EMILIN2, EMILIN3, EYS, FBLN1, FBLN2, FBLN5, FBLN7,
FBN1, FBN2, FBN3, FGA, FGB, FGG, FGL1, FGL2, FN1, FNDC1, FNDC7, FNDC8, FRAS1, GAS6, GLDN, HMCN1, HMCN2, IBSP, IGFALS, IGFBP1, IGFBP2, IGFBP3, IGFBP4, IGFBP5, IGFBP6,
IGFBP7, IGFBPL1, IGSF10, INTS14, INTS6L, KCP, LAMA1, LAMA2, LAMA3, LAMA4, LAMA5, LAMB1, LAMB2, LAMB3, LAMB4, LAMC1, LAMC2, LAMC3, LGI1, LGI2, LGI3, LGI4, LRG1, LTBP1, LTBP2,
LTBP3, LTBP4, MATN1, MATN2, MATN3, MATN4, MEPE, MFAP1, MFAP2, MFAP3, MFAP4, MFAP5, MFGE8, MGP, MMRN1, MMRN2, MXRA5, NDNF, NELL1, NELL2, NID1, NID2, NPNT, NTN1, NTN3,
NTN4, NTN5, NTNG1, NTNG2, OIT3, OTOG, OTOL1, PAPLN, PCOLCE, PCOLCE2, POMZP3, POSTN, PXDN, PXDNL, RELN, RSPO1, RSPO2, RSPO3, RSPO4, SBSPON, SLIT1, SLIT2, SLIT3, SMOC1, SMOC2,
SNED1, SPARC, SPARCL1, SPON1, SPON2, SPP1, SRPX, SRPX2, SSPOP, SVEP1, TECTA, TECTB, TGFBI, THBS1, THBS2, THBS3, THBS4, THSD4, TINAG, TINAGL1, TNC, TNFAIP6, TNN, TNR, TNXB,
TSKU, TSPEAR, VIT, VTN, VWA1, VWA2, VWA3A, VWA3B, VWA5A, VWA5B1, VWA5B2, VWA7, VWCE, VWDE, VWF, ZP1, ZP2, ZP3, ZP4, ZPLD1
